Gene list: skeletal muscle contraction (GO:0003009)
Species: Danio rerio
Database: FishEnrichr library GO Biological Process GeneRIF Predicted zscore
Set type: genes predicted for the term from their co-expression with genes already linked to it

Genes (89):
- fgf4 (fibroblast growth factor 4)
- naca (nascent polypeptide associated complex subunit alpha)
- mybpc2b (myosin binding protein Cb)
- ewsr1a (EWS RNA binding protein 1a)
- ajuba (ajuba LIM protein)
- col18a1a (collagen type XVIII alpha 1 chain a)
- rab11a (RAB11a, member RAS oncogene family)
- vdac2 (voltage-dependent anion channel 2)
- mybpc1 (myosin binding protein C1)
- egfl6 (EGF like domain multiple 6)
- dmd (dystrophin)
- gamt (guanidinoacetate N-methyltransferase)
- fabp1b.1 (fatty acid binding protein 1b, tandem duplicate 1)
- ascl1b (achaete-scute family bHLH transcription factor 1b)
- jam3b (junctional adhesion molecule 3b)
- col4a6 (collagen, type IV, alpha 6)
- meis3 (myeloid ecotropic viral integration site 3)
- cfl1l (cofilin 1 (non-muscle), like)
- evx2 (even-skipped homeobox 2)
- inppl1a (inositol polyphosphate phosphatase like 1a)
- cdon (cell adhesion associated, oncogene regulated)
- rbm24b (RNA binding motif protein 24b)
- tmod4 (tropomodulin 4 (muscle))
- stac3 (SH3 and cysteine rich domain 3)
- gapdh (glyceraldehyde-3-phosphate dehydrogenase)
- nr2f1a (nuclear receptor subfamily 2, group F, member 1a)
- rtn4a (reticulon 4a)
- dtnba (dystrobrevin, beta a)
- arxa (aristaless related homeobox a)
- cav3 (caveolin 3)
- cemip2 (cell migration inducing hyaluronidase 2)
- col2a1b (collagen, type II, alpha 1b)
- rapsn (receptor-associated protein of the synapse, 43kD)
- plod1a (procollagen-lysine, 2-oxoglutarate 5-dioxygenase 1a)
- atp2a1 (ATPase sarcoplasmic/endoplasmic reticulum Ca2+ transporting 1)
- notch3 (notch receptor 3)
- actc2 (actin, alpha, cardiac muscle 2)
- pak2a (p21 protein (Cdc42/Rac)-activated kinase 2a)
- boc (BOC cell adhesion associated, oncogene regulated)
- mef2ca (myocyte enhancer factor 2ca)
- myf6 (myogenic factor 6)
- trim63a (tripartite motif containing 63a)
- tnnt2c (troponin T2c, cardiac)
- hsp90aa1.1 (heat shock protein 90 alpha family class A member 1, tandem duplicate 1)
- frem3 (Fras1 related extracellular matrix 3)
- smyd1b (SET and MYND domain containing 1b)
- cav1 (caveolin 1)
- fras1 (Fraser extracellular matrix complex subunit 1)
- hoxd4a (homeobox D4a)
- smyd1a (SET and MYND domain containing 1a)
- isl2a (ISL LIM homeobox 2a)
- tnnt3a (troponin T type 3a (skeletal, fast))
- col11a2 (collagen, type XI, alpha 2)
- col4a5 (collagen type IV alpha 5 chain)
- meis1b (Meis homeobox 1 b)
- pdlim7 (PDZ and LIM domain 7)
- ybx1 (Y box binding protein 1)
- cavin4b (caveolae associated protein 4b)
- lrrc39 (leucine rich repeat containing 39)
- uqcrb (ubiquinol-cytochrome c reductase binding protein)
- mdka (midkine a)
- atp1a2a (ATPase Na+/K+ transporting subunit alpha 2a)
- sgca (sarcoglycan, alpha)
- ppp2r3a (protein phosphatase 2, regulatory subunit B'', alpha)
- anxa3a (annexin A3a)
- dla (deltaA)
- myo18aa (myosin XVIIIAa)
- chrnd (cholinergic receptor nicotinic delta subunit)
- dbx1b (developing brain homeobox 1b)
- hgfa (hepatocyte growth factor a)
- lum (lumican)
- rpl5a (ribosomal protein L5a)
- akt2 (AKT serine/threonine kinase 2)
- mylpfa (myosin light chain, phosphorylatable, fast skeletal muscle a)
- nme2b.2 (NME/NM23 nucleoside diphosphate kinase 2b, tandem duplicate 2)
- ldb3a (LIM domain binding 3a)
- yap1 (Yes1 associated transcriptional regulator)
- neurog1 (neurogenin 1)
- cap2 (cyclase associated actin cytoskeleton regulatory protein 2)
- col1a1b (collagen, type I, alpha 1b)
- nkx6-1 (NK6 homeobox 1)
- sema3aa (sema domain, immunoglobulin domain (Ig), short basic domain, secreted, (semaphorin) 3Aa)
- ngs (notochord granular surface)
- dld (deltaD)
- hoxc9a (homeobox C9a)
- paics (phosphoribosylaminoimidazole carboxylase, phosphoribosylaminoimidazole succinocarboxamide synthetase)
- smyhc1 (slow myosin heavy chain 1)
- hoxb8a (homeobox B8a)
- unc45b (unc-45 myosin chaperone B)
